Organism: Homo sapiens
Source: Enrichr library Rummagene transcription factors
Set type: gene sets mined from supplementary tables of open-access papers
Resource: https://rummagene.com/

Genes (198):
ABL1 ACACA AKT1 AMBRA1 ANXA3 APC APOH AR ATF2 ATF3 ATM ATR BANF1 BCL3 BID BIRC8 BLM BMAL1 BRCA2 BRWD1 BTBD2 BTG1 BTRC CASP4 CASP5
CASP7 CBL CBLC CCDC106 CCND3 CD4 CDC42 CDC5L CDK2 CDK4 CDK9 CDKN1A CFLAR CHAF1A CHD3 CHD4 CHUK COP1 CREB1 CSNK2B CTBP1 CTNNB1 DACH1 DCTN1 DHX58
DNMT1 DOT1L DVL2 EEF1A1 EEF1A1P5 EHMT1 EMD EP300 ESR1 FANCC FBXW7 FOS FOXO3 GATA1 GCM1 GNL3 GNL3L GRIP1 HDAC1 HDAC2 HDAC3 HDAC4 HDAC5 HDAC7 HIPK2
HMGB1 HNF4A HNRNPK HOXB7 HSPA1L HSPA4 HSPA5 HSPD1 ILF2 ING2 IRS1 ITCH KAT2B KAT5 KDM5C KHDRBS1 KLF4 KLF9 KPNA6 LUC7L MAP1LC3B MAP1LC3B2 MAP3K14 MAP3K5 MAPK14
MAPK8 MBD3 MBD4 MECOM MED21 MED25 MORF4L2 MTOR NCOA1 NCOR1 NEDD8 NFKB1 NFYC NPM1 NR1H2 NR3C1 NR4A1 OGT PAPOLA PARK7 PAX3 PCM1 PECAM1 PKM PML
POLR2A PPARG PPARGC1A PQBP1 PRKCI PRKCZ PRKDC PRKN PSEN1 PSMC3 PSMD12 PTEN PURA PYGO2 RAP1A RARA RB1 RELA RFC1 RICTOR RPS3 RXRA SAP130 SETD1A SETD7
SH3GL3 SMARCA4 SMARCA5 SMARCB1 SMARCE1 SMC3 SNW1 SP1 SP3 SRC SREBF2 SRRM1 SRRM2 STAT2 STK11 SUDS3 SUMO1 SUMO2 SUV39H1 TAF12 TAF1A TAF1B TAF4 TBP TCEA1
TFCP2 TGIF1 THRA THRB TNFRSF10A TNFRSF10B TNFRSF10C TNFRSF10D TP53 TP53BP1 TRRAP TTI1 UBC UBE2A UBE2I USO1 VDR VHL WDR5 XIAP XRCC6 ZBTB7A ZHX1

Gene set: PMC3669416-pone.0064838.s001.xls-mHTT-POU5F1 POU5F1
Study: PMC3669416
